GO0016235 aggresome
Homo sapiens, miEAA, miRWalk GO mature

microRNAs (68):
- hsa-let-7b-5p
- hsa-miR-1-3p
- hsa-miR-101-3p
- hsa-miR-106b-5p
- hsa-miR-10a-5p
- hsa-miR-10b-5p
- hsa-miR-1226-3p
- hsa-miR-124-3p
- hsa-miR-125b-5p
- hsa-miR-1296-5p
- hsa-miR-130b-5p
- hsa-miR-138-5p
- hsa-miR-146b-5p
- hsa-miR-149-5p
- hsa-miR-151a-3p
- hsa-miR-155-5p
- hsa-miR-15a-5p
- hsa-miR-16-5p
- hsa-miR-181a-5p
- hsa-miR-183-5p
- hsa-miR-186-5p
- hsa-miR-18a-3p
- hsa-miR-192-5p
- hsa-miR-193b-3p
- hsa-miR-197-3p
- hsa-miR-21-5p
- hsa-miR-215-5p
- hsa-miR-22-3p
- hsa-miR-221-3p
- hsa-miR-24-3p
- hsa-miR-25-3p
- hsa-miR-26b-5p
- hsa-miR-296-3p
- hsa-miR-301a-3p
- hsa-miR-30a-5p
- hsa-miR-30c-5p
- hsa-miR-30d-5p
- hsa-miR-30e-3p
- hsa-miR-32-5p
- hsa-miR-320a-3p
- hsa-miR-324-3p
- hsa-miR-324-5p
- hsa-miR-326
- hsa-miR-328-3p
- hsa-miR-330-5p
- hsa-miR-331-3p
- hsa-miR-335-5p
- hsa-miR-339-5p
- hsa-miR-34a-5p
- hsa-miR-361-5p
- hsa-miR-378a-3p
- hsa-miR-378a-5p
- hsa-miR-423-3p
- hsa-miR-425-3p
- hsa-miR-433-3p
- hsa-miR-484
- hsa-miR-505-3p
- hsa-miR-615-3p
- hsa-miR-652-3p
- hsa-miR-744-5p
- hsa-miR-760
- hsa-miR-769-3p
- hsa-miR-877-3p
- hsa-miR-9-5p
- hsa-miR-92a-3p
- hsa-miR-92b-3p
- hsa-miR-93-5p
- hsa-miR-940
